KSR2 (Homo sapiens): relations recorded in MSigDB transcription factor motif sets

KSR2 has its expression controlled by REPIN1; TCF12; TFAP4.